# regulation of response to nutrient levels

Organism: Homo sapiens
Source: Harmonizome dataset GO Biological Process Annotations 2015
Set type: biological process

Any process that modulates the frequency, rate or extent of a response to nutrient levels. (Gene Ontology, GO_0032107)

Genes (62):
- CCK (cholecystokinin)
- SMURF1 (SMAD specific E3 ubiquitin protein ligase 1)
- ELAPOR1 (endosome-lysosome associated apoptosis and autophagy regulator 1)
- PPARA (peroxisome proliferator activated receptor alpha)
- CHMP4A (charged multivesicular body protein 4A)
- RALB (RAS like proto-oncogene B)
- CARTPT (CART prepropeptide)
- RAB33A (RAB33A, member RAS oncogene family)
- SUPT5H (SPT5 homolog, DSIF elongation factor subunit)
- GHSR (growth hormone secretagogue receptor)
- TBC1D14 (TBC1 domain family member 14)
- KANK2 (KN motif and ankyrin repeat domains 2)
- NPC1 (NPC intracellular cholesterol transporter 1)
- BECN1 (beclin 1)
- GHRL (ghrelin and obestatin prepropeptide)
- BBS4 (Bardet-Biedl syndrome 4)
- MTOR (mechanistic target of rapamycin kinase)
- ATG7 (autophagy related 7)
- LZTS1 (leucine zipper tumor suppressor 1)
- MKKS (MKKS centrosomal shuttling protein)
- OPRM1 (opioid receptor mu 1)
- ERN1 (endoplasmic reticulum to nucleus signaling 1)
- BBS2 (Bardet-Biedl syndrome 2)
- PRKAA2 (protein kinase AMP-activated catalytic subunit alpha 2)
- IFT88 (intraflagellar transport 88)
- NRBP2 (nuclear receptor binding protein 2)
- RAB12 (RAB12, member RAS oncogene family)
- NPFF (neuropeptide FF-amide peptide precursor)
- SNW1 (SNW domain containing 1)
- RAB33B (RAB33B, member RAS oncogene family)
- WDFY3 (WD repeat and FYVE domain containing 3)
- CYP27B1 (cytochrome P450 family 27 subfamily B member 1)
- SQSTM1 (sequestosome 1)
- PINK1 (PTEN induced kinase 1)
- PRKCG (protein kinase C gamma)
- NENF (neudesin neurotrophic factor)
- MT3 (metallothionein 3)
- RNF5 (ring finger protein 5)
- WAC (WW domain containing adaptor with coiled-coil)
- SNAI2 (snail family transcriptional repressor 2)
- TRIM24 (tripartite motif containing 24)
- RAB1B (RAB1B, member RAS oncogene family)
- UCN (urocortin)
- NPY (neuropeptide Y)
- ULK1 (unc-51 like autophagy activating kinase 1)
- QSOX1 (quiescin sulfhydryl oxidase 1)
- SCFD1 (sec1 family domain containing 1)
- SPX (spexin hormone)
- LEP (leptin)
- CLN3 (CLN3 lysosomal/endosomal transmembrane protein, battenin)
- SCOC (short coiled-coil protein)
- RAB7A (RAB7A, member RAS oncogene family)
- TIGAR (TP53 induced glycolysis regulatory phosphatase)
- SIRT1 (sirtuin 1)
- CHMP4B (charged multivesicular body protein 4B)
- TP53 (tumor protein p53)
- IFT20 (intraflagellar transport 20)
- PAFAH1B2 (platelet activating factor acetylhydrolase 1b catalytic subunit 2)
- TRIM13 (tripartite motif containing 13)
- AMBRA1 (autophagy and beclin 1 regulator 1)
- LARP1 (La ribonucleoprotein 1, translational regulator)
- MED1 (mediator complex subunit 1)

Link: http://amigo.geneontology.org/amigo/term/GO:0032107
